SECRETIN
Homo sapiens, DGIdb

Targets (4):
- VIPR1 (vasoactive intestinal peptide receptor 1): agonist; GuideToPharmacology
- SCT (secretin): TTD
- VIPR2 (vasoactive intestinal peptide receptor 2): agonist; GuideToPharmacology
- SCTR (secretin receptor): agonist; ChEMBL, TEND, TdgClinicalTrial
